Organism: Mus musculus
Source: miEAA, GO Annotations indirect mature

microRNAs (99):
- mmu-miR-30a-5p
- mmu-miR-466q
- mmu-miR-466b-3p
- mmu-miR-1912-3p
- mmu-miR-466f-3p
- mmu-miR-190a-5p
- mmu-miR-466e-3p
- mmu-miR-3098-3p
- mmu-miR-223-3p
- mmu-miR-30d-5p
- mmu-miR-339-5p
- mmu-miR-30e-5p
- mmu-miR-329-3p
- mmu-miR-669i
- mmu-miR-9-5p
- mmu-miR-764-3p
- mmu-miR-30c-5p
- mmu-miR-541-5p
- mmu-miR-3966
- mmu-miR-340-5p
- mmu-miR-1b-5p
- mmu-miR-30b-5p
- mmu-miR-1839-5p
- mmu-miR-7068-3p
- mmu-miR-136-5p
- mmu-miR-15a-5p
- mmu-miR-5135
- mmu-miR-124-3p
- mmu-miR-19b-3p
- mmu-miR-466a-3p
- mmu-miR-298-5p
- mmu-miR-26a-5p
- mmu-miR-466o-3p
- mmu-miR-466d-5p
- mmu-miR-1894-3p
- mmu-miR-7b-5p
- mmu-miR-1943-5p
- mmu-miR-665-3p
- mmu-miR-362-3p
- mmu-miR-1195
- mmu-miR-34b-5p
- mmu-miR-7023-3p
- mmu-miR-466i-5p
- mmu-miR-466p-3p
- mmu-miR-3961
- mmu-miR-185-5p
- mmu-miR-882
- mmu-miR-10b-5p
- mmu-miR-683
- mmu-miR-1843b-5p
- mmu-miR-17-5p
- mmu-miR-7018-3p
- mmu-miR-466m-5p
- mmu-miR-139-5p
- mmu-miR-466c-3p
- mmu-miR-297a-5p
- mmu-miR-466h-5p
- mmu-miR-290a-5p
- mmu-miR-3082-5p
- mmu-miR-1199-5p
- mmu-miR-467g
- mmu-miR-34a-5p
- mmu-miR-3089-5p
- mmu-miR-448-3p
- mmu-miR-669c-3p
- mmu-miR-466n-5p
- mmu-miR-466j
- mmu-miR-212-5p
- mmu-miR-292a-5p
- mmu-miR-466i-3p
- mmu-miR-3093-3p
- mmu-miR-804
- mmu-miR-669f-3p
- mmu-miR-3108-5p
- mmu-miR-709
- mmu-miR-883b-5p
- mmu-miR-324-3p
- mmu-miR-466d-3p
- mmu-miR-466n-3p
- mmu-miR-466h-3p
- mmu-miR-466l-5p
- mmu-miR-362-5p
- mmu-miR-669j
- mmu-miR-425-5p
- mmu-miR-466m-3p
- mmu-miR-669m-3p
- mmu-miR-297b-3p
- mmu-miR-669m-5p
- mmu-miR-495-3p
- mmu-miR-706
- mmu-miR-466k
- mmu-miR-384-5p
- mmu-miR-759
- mmu-miR-539-5p
- mmu-miR-3473a
- mmu-miR-382-5p
- mmu-miR-10a-5p
- mmu-miR-1192
- mmu-miR-467f

microRNA set: protein kinase A regulatory subunit binding (GO:0034237)
